Compound: PD184306
Species: Homo sapiens
Database: Probes & Drugs

Targets (4):
- MC4R (melanocortin 4 receptor): cellular pActivity 6.52
- MC5R (melanocortin 5 receptor): cellular pActivity 8.24
- MC1R (melanocortin 1 receptor): cellular pActivity 5.7
- MC3R (melanocortin 3 receptor): cellular pActivity 8.11
